Organism: Homo sapiens
Source: Human Phenotype Ontology gene annotations

Genes with this phenotype in their diseases (1):
- FKTN (fukutin): muscular dystrophy-dystroglycanopathy (congenital with brain and eye anomalies), type A, 4 (OMIM:253800)

Phenotype: Hypoplasia of the pyramidal tract
Identifier: HP:0007348
Parent terms: is a Aplasia/Hypoplasia of the pyramidal tract
